Organism: Saccharomyces cerevisiae S288C
Source: Gene Ontology annotations
Aspect: biological process
Evidence codes: IMP mutant phenotype

Genes annotated directly (2):
- ADY2 (Ady2p): involved in, IMP PMID:14968426
- FPS1 (Fps1p): involved in, IMP PMID:17620418

GO term: acetate transport
The directed movement of acetate into, out of or within a cell, or between cells, by means of some agent such as a transporter or pore.
Identifier: GO:0006846
Parent terms: is a monocarboxylic acid transport
Child terms with annotated genes: acetate transmembrane transport (1)
